AM251
Homo sapiens, DGIdb

Targets (8):
- CNR2 (cannabinoid receptor 2): DTC
- CYP2C9 (cytochrome P450 family 2 subfamily C member 9): DTC
- RGS4 (regulator of G protein signaling 4): DTC
- GPR55 (G protein-coupled receptor 55): agonist; GuideToPharmacology
- CYP2D6 (cytochrome P450 family 2 subfamily D member 6 (gene/pseudogene)): DTC
- GPR18 (G protein-coupled receptor 18): agonist; GuideToPharmacology
- NPSR1 (neuropeptide S receptor 1): DTC
- CYP2C19 (cytochrome P450 family 2 subfamily C member 19): DTC
